Gene list: adaptation of signaling pathway
Species: Homo sapiens
Database: Harmonizome dataset GO Biological Process Annotations 2015
Description: The regulation of a signal transduction pathway in response to a stimulus upon prolonged exposure to that stimulus. (Gene Ontology, GO_0023058)
Link: http://amigo.geneontology.org/amigo/term/GO:0023058
Set type: biological process

Genes (8):
ADRB2, ADRB3, ARRB2, GIPR, GRK2, GRM5, RDH11, RS1
